ZNF22
Homo sapiens, miEAA, NPInter mature

microRNAs (30):
hsa-miR-574-3p hsa-miR-2113 hsa-miR-335-3p hsa-miR-541-3p hsa-miR-30e-3p hsa-miR-632 hsa-miR-2052 hsa-miR-122-3p hsa-miR-27a-3p hsa-miR-940 hsa-miR-378b hsa-miR-616-3p hsa-miR-1321 hsa-miR-378a-3p hsa-miR-422a hsa-miR-373-3p hsa-miR-4277 hsa-miR-654-3p hsa-miR-148a-3p hsa-miR-380-3p hsa-miR-4270 hsa-miR-298 hsa-miR-32-3p hsa-miR-135b-3p hsa-miR-30d-3p
hsa-miR-27b-3p hsa-miR-378c hsa-miR-1207-3p hsa-miR-578 hsa-miR-30a-3p
